# fronto-nasal process epithelium

Organism: Mus musculus
Source: Alliance of Genome Resources curated wild-type expression
Aspect: anatomical structure

Genes expressed here (3):
- Wnt9b (WNT family member 9B): (TS20, RNA in situ) PMID:24852367
- Pdgfc (platelet-derived growth factor, C polypeptide): (TS20, RNA in situ) PMID:10960785
- Krt36 (keratin 36): (TS20, immunohistochemistry) PMID:10571739

Identifier: EMAPA:32918
Parent terms: is a nasal process epithelium; part of fronto-nasal process
